Organism: Homo sapiens
Source: HGNC gene groups

Members (3):
- NATP (N-acetyltransferase pseudogene)
- NAT2 (N-acetyltransferase 2)
- NAT1 (N-acetyltransferase 1)

Gene group: Arylamine N-acetyltransferases
In enzymology, an arylamine N-acetyltransferase ( EC 2.3.1.5 ) is an enzyme that catalyzes the chemical reaction  acetyl-CoA + an arylamine CoA + an N-acetylarylamine  Thus, the two substrates of this enzyme are acetyl-CoA and arylamine, whereas its two products are CoA and N-acetylarylamine.  This enzyme belongs to the family of transferases, specifically those acyltransferases transferring groups other than aminoacyl groups. The systematic name of this enzyme class is acetyl-CoA:arylamine N-acetyltransferase. Other names in common use include arylamine acetylase, beta-naphthylamine N-acetyltransferase, 4-aminobiphenyl N-acetyltransferase, acetyl CoA-arylamine N-acetyltransferase, 2-naphthylamine N-acetyltransferase, arylamine acetyltransferase, indoleamine N-acetyltransferase, N-acetyltransferase, p-aminosalicylate N-acetyltransferase, serotonin acetyltransferase, and serotonin N-acetyltransferase. References: PMID:22776642.
Identifier: HGNC group 1133
Parent terms: subgroup of N-acetyltransferases (NAT)
